Organism: Homo sapiens
Source: Harmonizome dataset HMDB Metabolites of Enzymes
Set type: metabolite
Association: protein-metabolite associations by manual literature curation
Measurement: association by literature curation

Genes (34):
- PNPLA4 (patatin like domain 4, phospholipase and triacylglycerol lipase)
- APOA1 (apolipoprotein A1)
- CPT2 (carnitine palmitoyltransferase 2)
- DGAT1 (diacylglycerol O-acyltransferase 1)
- PNLIPRP2 (pancreatic lipase related protein 2 (gene/pseudogene))
- PNLIP (pancreatic lipase)
- APOE (apolipoprotein E)
- CPT1A (carnitine palmitoyltransferase 1A)
- MTTP (microsomal triglyceride transfer protein)
- APOB (apolipoprotein B)
- MOGAT2 (monoacylglycerol O-acyltransferase 2)
- CD36 (CD36 molecule (CD36 blood group))
- APOA4 (apolipoprotein A4)
- CETP (cholesteryl ester transfer protein)
- MOGAT3 (monoacylglycerol O-acyltransferase 3)
- MOGAT1 (monoacylglycerol O-acyltransferase 1)
- PNPLA3 (patatin like domain 3, 1-acylglycerol-3-phosphate O-acyltransferase)
- CPT1B (carnitine palmitoyltransferase 1B)
- APOA5 (apolipoprotein A5)
- LIPG (lipase G, endothelial type)
- LIPC (lipase C, hepatic type)
- APOC3 (apolipoprotein C3)
- LIPA (lipase A, lysosomal acid type)
- CEL (carboxyl ester lipase)
- LIPE (lipase E, hormone sensitive type)
- SLC27A1 (solute carrier family 27 member 1)
- P4HB (prolyl 4-hydroxylase subunit beta)
- LIPF (lipase F, gastric type)
- MGLL (monoglyceride lipase)
- CES1 (carboxylesterase 1)
- LPL (lipoprotein lipase)
- PLB1 (phospholipase B1)
- PNLIPRP1 (pancreatic lipase related protein 1)
- DGAT2 (diacylglycerol O-acyltransferase 2)

Gene list: TG(20:3(5Z,8Z,11Z)/22:0/18:4(6Z,9Z,12Z,15Z))
Link: http://www.hmdb.ca/metabolites/HMDB50971
